# Irf9 (interferon regulatory factor 9)

Organism: Mus musculus
Source: TFLink, small- and large-scale evidence

Targets (4):
Mast1, Irf7, Ptf1a, Ifnb1
